# S-adenosylmethioninamine metabolic process (GO:0046499)

Organism: Mus musculus
Source: miEAA, GO Annotations indirect mature

microRNAs (1):
- mmu-miR-340-5p
